Transcription factor: NME2 (NME/NM23 nucleoside diphosphate kinase 2)
Species: Homo sapiens
Database: ChEA3 tissue library, other lower GI
Content: genes co-expressed with the factor in samples of this tissue

Co-expressed genes (300):
RPS21, RPS15, APRT, NDUFA11, RPL18, PARK7, COX8A, NHP2, EEF1D, NBDY, AP2S1, TIMM13, NDUFB8, TXN2, PSMB3, TOMM7, BTF3, ATP6V1F, RPL29, LSM7, RPS10, RPS28, NDUFB7, NDUFAF3, CCDC124,
SNRPD2, OTUB1, WDR83OS, UQCRH, GABARAP, UQCC2, MRPL51, PHPT1, RPL36, EIF3G, UXT, SNRPD3, NDUFB11, NAA38, NDUFS7, COPS9, CUTA, CIAO2B, UBXN1, C12orf57, RPL19, NDUFA12, SNRPB, TRAPPC1, RNASEK,
FAU, ADRM1, PQBP1, TOMM6, IDH3G, POLR2L, MTX1, NDUFB2, VPS28, SSR4, NDUFA13, TMEM256, FAM32A, BANF1, SCAND1, PFDN5, ANAPC11, NDUFS8, COPS6, COPE, ARL2, MRPS12, MYG1, ELOB, COXFA4,
TADA3, ZNF593, MRPS24, CHID1, PIN1, RPS17, ELOF1, SELENOH, HSD17B10, FIS1, MRPL24, DPM2, UBA52, RPL23A, PSME1, RPL26L1, MRPL28, RPS9, RPS13, PSMB5, NME1, POLR2F, SNU13, PSMB7, NDUFS5,
MRPS21, AC012314.1, AC012314.2, AC012314.3, AC012314.4, AC012314.5, AC012314.6, TRMT112, SELENOW, NUBP2, RPS5, UQCR11, SNRPC, COX6C, ATP5MF, THAP3, MRPL53, LAMTOR4, KRTCAP2, RPS14, ATP5PO, ZNHIT1, PA2G4, MLST8, ATP5MC1,
RNASEH2C, NDUFB10, ERGIC3, NOSIP, MRPL55, ATOX1, TMEM258, NSMCE1, TIMM8B, PNKD, COMMD6, TMEM9, NEDD8, NDUFB9, DPM3, NDUFA2, MRPS11, HCFC1R1, COX4I1, SNRPD1, METTL1, ATP5MC2, CSNK2B, NELFE, RPL36AL,
NUTF2, BAD, RBM8A, ARF5, RPP21, RPL18A, COX7C, NDUFS3, PAM16, TOMM5, GET3, SIVA1, SPCS1, ERCC1, TMEM11, NUDC, DGUOK, ROMO1, TECR, RPS29, NDUFS6, DYNLL1, STOML2, YIF1A, MRPL43,
MRPL2, MICOS13, HIGD2A, RPL37, DCTN3, MRPL52, MRPL57, NME3, ISOC2, COX6A1, CNPY3, DRAP1, PSMB6, SNX17, MRPL20, HAX1, G6PC3, PRMT1, PSMB1, MRPL23, LAMTOR1, UFC1, RPS23, FLYWCH2, THAP7,
BEX3, DBI, POLR2I, MRPL27, RABGGTA, SSR2, RNF181, MYL6B, FDX2, RPL38, MRPS18B, UQCC3, FIBP, FARSA, RNF7, PSMC3, MRPL34, GPR137, RABAC1, CLTA, LSM2, TIMM44, PDAP1, SSU72, PSMD9,
DDX41, TMSB4XP4, HSPB1, ATP5MG, CHCHD5, NDUFAF2, CKLF, RPS12, C11orf98, NDUFV2, RTL8A, COMMD1, FMC1, PTRHD1, RPS15A, USE1, GPS1, LAMTOR2, RPL27A, APOBEC3C, MRPL14, DNAJC4, TMEM219, DMAC1, BOLA2B,
ESS2, MRPS16, TMEM18, RRP7A, NTMT1, EMC6, SDR39U1, COX7A2, MEA1, SNRPB2, SIL1, EIF3K, PRDX2, WBP1, TRAPPC4, SGF29, NTHL1, SLC25A6, COX5B, RBX1, NDUFA6, POLR2G, RPL30, CCDC167, SUPT4H1,
UQCRQ, SPAG7, POP5, SNRPA, PSMA7, PPIH, ABHD14B, ATP5MJ, OST4, CDC37, CLPP, PFDN2, BBLN, DDT, BCKDHA, MRPL12, UBL5, MRPL4, ITPA, RFXANK, COX6B1, KDELR1, NUDT1, MRTO4, CD320
